Organism: Homo sapiens
Source: Harmonizome dataset Pathway Commons Protein-Protein Interactions
Set type: interacting protein
Association: protein-protein associations from low-throughput or high-throughput protein-protein interaction data
Measurement: association by data aggregation

Genes (707):
ABI1 ABR ACAP2 ACOT11 ACSF2 ACTN4 ADAM10 ADRM1 AGK AHNAK AIDA AKT1S1 ANAPC7 ANKFY1 ANKRD11 ANXA1 ANXA11 ANXA2 ANXA3 ANXA4 ANXA5 ANXA6 ANXA7 ANXA9 AP1G1
AP1M2 AP1S1 AP2A1 AP2A2 AP2B1 AP2M1 AP3B1 AP3D1 AP3M1 AP3S1 APP APPL2 ARAF ARAP1 ARAP3 ARCN1 ARF1 ARF4 ARF6 ARFGEF1 ARFGEF2 ARFRP1 ARHGAP1 ARHGAP17 ARHGAP18
ARHGAP35 ARHGAP8 ARHGEF1 ARHGEF10L ARHGEF2 ARHGEF26 ARL1 ARL15 ARL2 ARL5A ARL6IP1 ARL8A ARL8B ASAH1 ASPSCR1 ATG3 ATG5 ATG7 ATM ATP6V0C ATP6V0D1 ATP6V1A ATP6V1B2 ATP6V1C1 ATP6V1C2
ATP6V1D ATP6V1E1 ATP6V1G1 ATP6V1H ATR BAIAP2 BAZ1A BAZ1B BCAP29 BCAP31 BCCIP BET1 BIN1 BLOC1S1 BLOC1S2 BLOC1S4 BLOC1S5 BLOC1S6 BNIP1 CAB39 CACYBP CAD CADPS2 CALM1 CALR
CANX CASK CCDC50 CCND1 CDC23 CDC42 CDC42BPB CDC42BPG CDC42SE2 CDC5L CDIPT CDK1 CDK11A CDK4 CDK5 CENPV CFL1 CHD3 CHD4 CHEK1 CHMP1A CHMP1B CHMP2A CHMP5 CHMP6
CHP1 CIB1 CISD2 CKAP5 CLASP2 CLCN7 CLN5 CLPB CLTA CLTC CNN2 CNPY3 COG3 COG4 COG5 COMMD3 COPB1 COPB2 COPE COPG1 COPZ1 CPLX1 CPNE1 CPNE3 CSNK1A1
CSNK1D CSNK2A2 CTNNB1 CTNND1 CTSA CUX1 DCTN2 DCTN3 DGKK DGKQ DIAPH1 DIDO1 DNM1L DNM2 DNMBP DOCK1 DOCK5 DOCK6 DOP1B DST DTNBP1 DUSP3 DYNC1H1 DYNC1I2 DYNC1LI1
DYNC1LI2 DYNLL1 DYNLRB1 ECSIT EGFR EHD1 EHD4 EIF2B1 EIF2B2 EIF2B3 EIF2B4 EIF2B5 EIF2D ELMO3 EPB41L2 EPB41L5 EPHA2 EPHB2 EPS8 EPS8L2 EPS8L3 ERBB3 ERBIN ERGIC1 ERGIC2
ERGIC3 ERLIN1 ERLIN2 EXOC1 EXOC2 EXOC3 EXOC4 EXOC5 EXOC6 EXOC7 EXOC8 EXPH5 FASN FERMT1 FGD3 FGD4 FIG4 FLII FLNB FLOT1 FNBP1L FRMPD3 GAA GADD45GIP1 GALC
GAPVD1 GBA1 GBF1 GDI2 GIGYF2 GLYR1 GM2A GNA11 GNAI1 GNAI2 GNAI3 GNAQ GNAS GNB1 GOLGA7 GOLIM4 GOLPH3 GOLPH3L GOLT1B GOPC GOSR1 GOSR2 GPRC5A GRB2 GRIPAP1
GRTP1 GSK3B GTPBP1 HAUS1 HAUS3 HAX1 HCFC1 HGS HIP1 HIP1R HLA-B HLA-C HNF4A HOOK1 HOOK2 HSPA1B HTT ILK ILKAP IPCEF1 IQGAP1 IQGAP2 IQGAP3 IRF9 IST1
ITPK1 JAK1 KHDRBS1 KIF11 KIF1A KIF20B KIF2A KIF4A KIF5B KIFC1 KLC1 KLC2 KLC4 KNTC1 LAMP1 LAMP2 LAMTOR3 LANCL1 LEMD3 LGMN LGR5 LIN7C LMO7 LRBA LRCH4
LRP10 LSG1 LYN MAD2L1 MAP1S MAP2K2 MAP2K3 MAP2K4 MAPK1 MAPK13 MAPK14 MAPK3 MAPK7 MAPK8 MAPK8IP3 MAPKAPK2 MAPKAPK3 MAPRE1 MARK2 MCM2 MOB1B MON2 MOSPD2 MTOR MVB12A
MVP MYH9 MYO6 MYO7B MYOF NAAA NAGLU NAPA NAPG NCAPG NCSTN NEDD1 NEK6 NEK9 NEU1 NF1 NF2 NIBAN2 NKIRAS2 NRAS NRBP1 NSF NSMCE3 NUDC NUP50
OSBP OSBPL10 OSBPL11 OSBPL3 OSBPL8 OXSR1 PACSIN2 PCTP PCYOX1 PDCD4 PDCD6 PDCD6IP PDS5A PDS5B PDZD8 PGAM5 PHB1 PHB2 PHLDA2 PHLDA3 PICK1 PIK3C2B PIK3R1 PIK3R4 PIN1
PITPNA PITPNB PITPNM1 PKN2 PLA2G4A PLA2G4B PLEC PLEK2 PLEKHA1 PLEKHA2 PLEKHA5 PLEKHA7 PLEKHF2 PLEKHG3 PLEKHH1 PLIN3 PLS1 PMF1 PPM1A PPM1B PPP1CA PPP1CB PPP1R7 PPP1R9B PPP2CA
PPP2R1B PPP2R2A PPP4R3A PPP5C PPT1 PRAF2 PRKAA1 PRKAB1 PRKAG1 PRKAR2A PRKCD PRKDC PRSS23 PSAP PSEN1 PTK2 PTK2B PTP4A1 PTPN1 PTPN6 PTPN9 RAB10 RAB11B RAB13 RAB14
RAB17 RAB18 RAB19 RAB1A RAB1B RAB20 RAB21 RAB23 RAB25 RAB2A RAB33B RAB35 RAB3GAP1 RAB3GAP2 RAB3IP RAB43 RAB5A RAB5B RAB5C RAB6A RAB7A RAB8A RAB9A RABAC1 RABEP1
RABL2A RABL3 RABL6 RAC1 RACGAP1 RACK1 RALA RALB RAN RANBP1 RANBP17 RANGAP1 RAP1A RAP1GDS1 RAP2B RAPGEF4 RASL11A RB1 RBX1 REPS1 RHEB RHOA RHOF RHOG RHOT1
RHOT2 RIC8A RIF1 RIMS1 RIN1 RINT1 RMND1 ROCK1 RPS6KA1 RPS6KA3 RPS6KA4 RPS6KA5 RRAS RRAS2 RSF1 RSU1 RTN3 RUFY1 SACM1L SAR1A SCAMP1 SCAMP2 SCAMP3 SCAMP4 SCARB2
SCFD1 SCFD2 SCP2 SCYL1 SDC2 SDF4 SEC22B SEC23A SEC31A SEC61A1 SEC61B SEC61G SEL1L SELENBP1 SEPTIN10 SEPTIN11 SEPTIN14 SEPTIN2 SEPTIN7 SEPTIN8 SEPTIN9 SFT2D2 SFT2D3 SGK3 SH2D3A
SH3BP1 SH3GL2 SH3GLB1 SH3GLB2 SHB SHD SIGMAR1 SKP1 SLC25A33 SLC30A9 SMAD2 SMAD4 SMC1A SMC2 SMC3 SMC4 SNAP23 SNAP29 SNAPIN SNF8 SNPH SNTB2 SNX1 SNX12 SNX13
SNX14 SNX15 SNX17 SNX2 SNX27 SNX3 SNX4 SNX5 SNX6 SNX7 SNX8 SNX9 SPC25 SPECC1L SPTBN1 STAG1 STAM STAMBPL1 STARD10 STARD5 STARD7 STAT1 STAT3 STAT5A STAT5B
STAT6 STEAP3 STK38 STK39 STOML2 STX12 STX16 STX17 STX18 STX3 STX4 STX5 STX7 STXBP2 STXBP3 SWAP70 SYK SYNE2 SYNJ2BP TAGLN2 TAOK1 TAOK3 TAP1 TAP2 TBC1D1
TBC1D10B TBC1D15 TBC1D17 TBC1D4 TBC1D9B TEC TELO2 TFIP11 TFRC TGFBRAP1 TJP1 TJP2 TLN1 TLN2 TM9SF1 TMED1 TMED10 TMEM102 TNFAIP8 TNK1 TOM1 TP53BP2 TPX2 TRAPPC1 TRAPPC10
TRAPPC11 TRAPPC12 TRAPPC13 TRAPPC2 TRAPPC2L TRAPPC3 TRAPPC3L TRAPPC5 TRAPPC6A TRAPPC6B TRAPPC8 TRAPPC9 TRIM24 TRIM28 TRRAP TSC1 TSG101 TTC19 TTI1 TUBGCP2 TXLNA TXLNG UBC UCHL3 UHRF1
ULK3 UNC93B1 URGCP USE1 USH1C USO1 USP8 USP9X VAC14 VAMP3 VAMP7 VAMP8 VAPA VAPB VASP VAV2 VIPAS39 VPS11 VPS16 VPS18 VPS25 VPS26A VPS28 VPS29 VPS33A
VPS33B VPS35 VPS36 VPS37B VPS39 VPS45 VPS4A VPS4B VPS51 VPS52 VRK1 VTA1 VTI1A WASF2 WASH2P WASHC2A WASHC4 WASHC5 WASL WDFY1 WDFY3 WLS XPO4 XPO7 XPOT
YIF1A YKT6 ZFPL1 ZFYVE1 ZW10 ZWILCH ZWINT

Gene list: TRAPPC4
trafficking protein particle complex 4.  (NCBI Entrez Gene Database, 51399)
Link: http://www.ncbi.nlm.nih.gov/gene/51399
